UNG (Homo sapiens): relations recorded in curated interaction databases

UNG interacts with ACTB (HPRD) [PMID 16049941]; ACTR3 (IntAct) [PMID 32814053]; APBB1 (HPRD) [PMID 16049941]; APEX1 (BioGRID) [PMID 28986522]; APP (IntAct/BioGRID/HPRD) [PMID 16049941, 21832049, 32814053]; ATXN3 (IntAct) [PMID 32814053]; CAMK2A (IntAct) [PMID 32814053]; CAMK2D (IntAct/BioGRID) [PMID 28514442, 33961781]; CAPN11 (IntAct/BioGRID) [PMID 21988832]; CASP8 (IntAct) [PMID 32814053]; CD36 (IntAct) [PMID 32814053]; CRYAB (HPRD) [PMID 16049941]; DCAF1 (BioGRID) [PMID 20870715, 21226479, 22292079]; DDB1 (BioGRID) [PMID 20870715, 22292079]; DDX3X (IntAct) [PMID 22810585]; DNAJB1 (IntAct) [PMID 32814053]; DNM1 (HPRD) [PMID 16049941]; ECHDC3 (BioGRID) [PMID 35831314]; EFHD2 (BioGRID) [PMID 35831314]; FBXW7 (IntAct) [PMID 32814053]; FYN (IntAct) [PMID 32814053]; GFAP (HPRD) [PMID 16049941]; GRN (BioGRID) [PMID 35831314]; H2BC10 (IntAct/BioGRID) [PMID 25281560]; H2BC4 (IntAct/BioGRID) [PMID 25281560].
UNG interacts with H2BC6 (IntAct/BioGRID) [PMID 25281560]; H2BC7 (IntAct/BioGRID) [PMID 25281560]; H2BC8 (IntAct/BioGRID) [PMID 25281560]; H3-3A (BioGRID) [PMID 36089195]; H3-3B (BioGRID) [PMID 36089195]; H3C1 (IntAct/BioGRID) [PMID 25281560, 36089195]; H3C10 (IntAct/BioGRID) [PMID 25281560, 36089195]; H3C11 (IntAct/BioGRID) [PMID 25281560, 36089195]; H3C12 (IntAct/BioGRID) [PMID 25281560, 36089195]; H3C2 (IntAct/BioGRID) [PMID 25281560, 36089195]; H3C3 (IntAct/BioGRID) [PMID 25281560, 36089195]; H3C4 (IntAct/BioGRID) [PMID 25281560, 36089195]; H3C6 (IntAct/BioGRID) [PMID 25281560, 36089195]; H3C7 (IntAct/BioGRID) [PMID 25281560, 36089195]; H3C8 (IntAct/BioGRID) [PMID 25281560, 36089195]; HSP90AA1 (HPRD) [PMID 16049941]; HSPA8 (HPRD) [PMID 16049941]; HSPB1 (BioGRID) [PMID 10629618]; MAP3K5 (HPRD) [PMID 16049941]; MAPK3 (IntAct) [PMID 32814053]; MBP (HPRD) [PMID 16049941]; MEN1 (BioGRID) [PMID 23508102]; MYC (BioGRID) [PMID 30415952]; NACA (IntAct) [PMID 32814053]; NEFL (HPRD) [PMID 16049941].
UNG interacts with NSF (HPRD) [PMID 16049941]; PCNA (BIND/BioGRID/HPRD) [PMID 10393198, 12171929]; PGAM1 (HPRD) [PMID 16049941]; PGLS (BioGRID) [PMID 35831314]; PLD2 (IntAct) [PMID 32814053]; POLB (BioGRID) [PMID 10629618]; PPIA (HPRD) [PMID 16049941]; PPID (BioGRID) [PMID 35831314]; PPM1D (BIND) [PMID 15327777]; PPP2CA (IntAct/BioGRID) [PMID 27880917]; PPP2R2D (IntAct/BioGRID) [PMID 28330616]; PRKCA (IntAct) [PMID 32814053]; RCN2 (IntAct) [PMID 32814053]; ROBO1 (BioGRID) [PMID 35831314]; RPA1 (BioGRID) [PMID 24332808]; RPA2 (BIND/IntAct/DIP/BioGRID/HPRD) [PMID 9045683, 10393198, 10982866, 11081631, 24332808, 24910198]; RPA3 (BioGRID) [PMID 24332808]; RPS6KB1 (IntAct) [PMID 32814053]; RRAS (BioGRID) [PMID 35831314]; S100B (IntAct) [PMID 32814053]; SEZ6L2 (IntAct/BioGRID) [PMID 21988832]; SMUG1 (BioGRID) [PMID 22939629]; SPTAN1 (HPRD) [PMID 16049941]; STXBP1 (HPRD) [PMID 16049941]; STYX (IntAct/BioGRID) [PMID 28007894].
UNG interacts with TAF7 (IntAct) [PMID 32814053]; TGFB2 (IntAct) [PMID 32814053]; TGM1 (BioGRID) [PMID 33961781]; THOP1 (BioGRID) [PMID 22939629]; TUBB (HPRD) [PMID 16049941]; UBE2E2 (BioGRID) [PMID 22939629]; UCHL1 (HPRD) [PMID 16049941]; UQCRFS1 (BioGRID) [PMID 33961781]; WAC (BioGRID) [PMID 35831314]; YWHAZ (HPRD) [PMID 16049941]; ZRANB1 (BioGRID) [PMID 35944360].